Organism: Homo sapiens
Source: miEAA, miRPathDB GO Biological process mature

microRNAs (3):
hsa-miR-26a-1-3p, hsa-miR-3690, hsa-miR-4254

microRNA set: negative regulation of glial cell apoptotic process
